Phenotype: resistance to chemicals: decreased (compound 48/80)
Species: Saccharomyces cerevisiae S288C
Database: Saccharomyces Genome Database phenotype annotations
Parent terms: is a resistance to chemicals: decreased

Genes whose perturbation gives this phenotype (1):
- PEX17 (Pex17p): null, large-scale survey PMID:10407277
